Gene list: serine-type endopeptidase inhibitor activity (GO:0004867)
Species: Drosophila melanogaster
Database: FlyEnrichr library GO Molecular Function 2018
Set type: genes annotated to a Gene Ontology molecular function

Genes (45):
- Spn28Da (Serpin 28Da)
- Acp62F (Accessory gland protein 62F)
- CG31515 (uncharacterized protein)
- Spn77Ba (Serpin 77Ba)
- Spn47C (Serpin 47C)
- Kaz-m1 (Kazal-type protease inhibitor m1)
- Acp76A (Accessory gland protein 76A)
- CG34276 (uncharacterized protein)
- Spn77Bc (Serpin 77Bc)
- Spn38F (Serpin 38F)
- Spn43Ab (Serpin 43Ab)
- CG17380 (uncharacterized protein)
- Spn100A (Serpin 100A)
- Spn43Ad (Serpin 43Ad)
- Spn53F (Serpin 53F)
- Sfp23F (Seminal fluid protein 23F)
- Spn85F (Serpin 85F)
- Spn27A (Serpin 27A)
- CG15418 (uncharacterized protein)
- Spn28B (Serpin 28B)
- CG3604 (uncharacterized protein)
- Spn43Aa (Serpin 43Aa)
- Spn88Ea (Serpin 88Ea)
- Spn42Dd (Serpin 42Dd)
- Spn42Dc (Serpin 42Dc)
- Spn28F (Serpin 28F)
- CG42486 (uncharacterized protein)
- Spn88Eb (Serpin 88Eb)
- IM33 (Immune induced molecule 33)
- Spn42De (Serpin 42De)
- CG13748 (uncharacterized protein)
- Spn75F (Serpin 75F)
- Spn55B (Serpin 55B)
- Spn77Bb (Serpin 77Bb)
- CG10031 (uncharacterized protein)
- CG42827 (uncharacterized protein)
- CG43366 (uncharacterized protein)
- Spn28Dc (Serpin 28Dc)
- Spn42Db (Serpin 42Db)
- Spn42Da (Serpin 42Da)
- Spn31A (Serpin 31A)
- CG44008 (uncharacterized protein)
- CG43165 (uncharacterized protein)
- Spn28Db (Serpin 28Db)
- nec (necrotic)
